abnormal myenteric nerve plexus morphology
Mus musculus, Mouse Genome Informatics, Mammalian Phenotype annotations of single-gene genotypes

any structural anomaly of the plexus of unmyelinated nerve fibers and postganglionic autonomic cell bodies lying in the muscular coat of the esophagus, stomach and intestines that communicate with the submucosal, subserosal and enteric plexuses

Identifier: MP:0010801
Synonyms: abnormal Auerbach plexus morphology
Parent terms: is a abnormal enteric nervous system morphology

Genes whose perturbation gives this phenotype (3):
- Gdnf (glial cell line derived neurotrophic factor): Gdnf<tm1Lmgd>/Gdnf<+> PMID:11774071
- Hecw2 (HECT, C2 and WW domain containing E3 ubiquitin protein ligase 2): Hecw2<tm1.1Fhe>/Hecw2<tm1.1Fhe> PMID:25555806
- Kit (Kit proto-oncogene receptor tyrosine kinase): Kit<tm2Bsm>/Kit<+> PMID:12754375
